# malignant hypertension

Organism: Rattus norvegicus
Source: Rat Genome Database disease ontology annotations
Evidence codes: ISO sequence orthology

A hypertension that is characterized by rapid onset of extremely high blood pressure.

Genes annotated directly (4):
- Adm (adrenomedullin): ISO PMID:15284680
- Agt (angiotensinogen): ISO from CTD PMID:2493837
- Cyp17a1 (cytochrome P450, family 17, subfamily a, polypeptide 1): ISO from CTD PMID:3142437
- Ren (renin): ISO from CTD PMID:2493837

Further genes annotated to more specific terms (3):
Slc9a3, Prkg2, Nherf1

Identifier: DOID:10824
Parent terms: is a hypertension
Child terms with annotated genes: malignant hypertensive renal disease (3); malignant secondary hypertension (3)
